Organism: Mus musculus
Source: RegNetwork

Targets (1048):
1600012H06Rik, 2510009E07Rik, 4930519G04Rik, 6030458C11Rik, 6430548M08Rik, A930004D18Rik, Aak1, Abca1, Abcg4, Abhd5, Acad8, Acbd5, Acer2, Acot12, Acsl4, Actl6a, Actr1a, Adam9, Adamts5, Adarb1, Adipor2, Adm, Aff4, Afg1l, Agfg2,
Ago1, Ahctf1, Ahnak, AI987944, Aim2, Ajuba, Ak2, Akap13, Akt3, Aktip, Alkbh5, Alx1, Alx4, Ampd3, Ank2, Ankfy1, Ankib1, Ankmy2, Ankrd13c, Ankrd17, Ankrd44, Ankrd52, Ankrd9, Ano6, Ap3d1,
Apbb2, Apcdd1, App, Arap2, Arel1, Arhgap1, Arhgap12, Arhgap26, Arhgap35, Arhgef10, Arhgef11, Arhgef18, Arhgef28, Arhgef3, Arid4a, Arid4b, Arl4a, Arl4c, Arl5a, Armc8, Armcx6, Asb3, Asf1a, Ash1l, Asph,
Asxl2, Atad2, Ate1, Atg16l1, Atg2a, Atg2b, Atg7, Atl3, Atp11c, Atp1a2, Atp2b2, Atrnl1, Atxn1, Atxn1l, Atxn7l1, AU022751, AW146154, Azin2, B130024G19Rik, B4galt4, Bahd1, Bambi, BC013529, BC030336, BC037034,
Bcl11b, Bcl2l11, Bcl2l2, Bicd2, Bltp3b, Bmp2, Bmpr2, Bnip2, Brip1, Brms1l, Btbd10, Btbd7, Btg2, Btg3, C2cd2, C80913, Ca10, Cacul1, Cadm2, Cald1, Camk2n1, Camk2n2, Caml, Camta1, Camta2,
Capn15, Cass4, Cbln4, Cc2d1a, Ccdc50, Ccnd1, Ccnd2, Ccng2, Ccnj, Ccser2, Cd274, Cd53, Cd69, Cdc37l1, Cdhr3, Cdk2, Cdkn1a, Celf2, Celsr2, Cenpo, Cep120, Cep55, Cep57, Cep63, Cep97,
Cers6, Cfap97, Cfl2, Chchd3, Chd5, Chd9, Chic1, Chmp4c, Chst10, Cic, Clip4, Clock, Cnga2, Cnot12, Cnot4, Cnot7, Cntnap1, Col17a1, Col19a1, Col4a3, Col4a4, Coro2b, Cpne2, Crct1, Creb1,
Crebrf, Crk, Crot, Cry2, Crybg3, Csf1, Csk, Csnk1g1, Csrnp3, Ctdspl2, Ctsa, Ctsf, Cxadr, Cxcl12, Cyb561d1, Cybb, Cyld, Cyp26b1, Cyp46a1, D030056L22Rik, Dab2, Dapk2, Dazap2, Dcaf8, Dcbld2,
Dcp2, Dctn4, Dcun1d3, Ddhd1, Ddias, Ddx5, Dennd10, Dennd5b, Derl2, Dgke, Dip2a, Dip2c, Dmrta2, Dmtf1, Dnaja4, Dnajb5, Dnajb9, Dnajc18, Dnajc2, Dnajc27, Dnal1, Dnm2, Dock4, Dpp3, Dpysl2,
Dpysl5, Dsg4, Dstyk, Dtl, Dusp2, Dusp8, Dync1li2, Dynlt2b, Dynlt5, Dyrk1a, Dyrk4, E2f1, E2f2, E2f3, E2f5, Ear6, Eea1, Eef1a1, Eeig1, Eepd1, Efnb1, Egln3, Egr2, Eif2b5, Eif3a,
Eif4e2, Eif4g2, Eif5a2, Eif5b, Elac1, Elavl2, Elf4, Elk3, Elk4, Eloa, Elovl6, Emsy, Enpp5, Entrep2, Epb41, Epb41l5, Epha4, Epha5, Epha7, Ephb4, Eppin, Erbin, Erc1, Ereg, Eri1,
Etv1, Ezh1, Ezh2, F2rl2, F3, Fam117a, Fam117b, Fam13c, Fam168a, Fam219b, Fam220a, Fam3c, Fastk, Fat2, Fat4, Fbxl3, Fbxl4, Fbxl5, Fbxo10, Fbxo21, Fbxo28, Fbxo31, Fbxo34, Fbxo41, Fbxw11,
Fcho2, Ffar3, Fgd1, Fgd4, Fgd5, Fgf4, Ficd, Fjx1, Flt1, Fmn1, Fmnl3, Fnbp1l, Fnbp4, Fndc3a, Fndc3b, Fosl2, Foxa1, Foxb1, Foxj2, Foxj3, Frmd4a, Frmd6, Frmpd4, Frs2, Fubp1,
Furin, Fxr1, Fyco1, Fyn, Fzd3, Fzd7, Gab1, Gabbr2, Gabpb1, Gabrg2, Gad2, Galnt1, Garem1, Gbf1, Gda, Gid4, Gigyf1, Gm9949, Gnas, Gnb5, Gnl1, Golga1, Gosr1, Gpc6, Gpr137c,
Gpr6, Gpr63, Gramd1a, Grhl2, Gria2, Grip2, Grm7, Gxylt1, Habp4, Hapstr1, Has2, Hbp1, Heatr1, Heg1, Hemk2, Hif1a, Hif1an, Hlf, Hmbox1, Hmga2, Hmgb3, Hnrnpa2b1, Hnrnpll, Hs2st1, Hs3st2,
Hs3st5, Hsd11b2, Hsd3b4, Hycc2, Igf2bp1, Igsf10, Il17rd, Il22ra2, Il24, Il25, Il6st, Ino80, Ino80d, Insc, Ints13, Ip6k1, Ipo11, Iqsec1, Iqsec2, Irak2, Irf1, Irf2, Irf2bp2, Irf9, Ism1,
Isoc1, Itch, Itfg1, Itga4, Itgb8, Itprid2, Itpripl2, Itsn2, Jak1, Jazf1, Josd1, Jpt1, Jtb, Kalrn, Kat2b, Kbtbd8, Kcna5, Kcnj10, Kcnq2, Kctd1, Kdm2a, Kdm3a, Kdm6b, Kidins220, Kif13a,
Kif26b, Kif3b, Kif5a, Klf10, Klf11, Klf12, Klf9, Klhdc7a, Klhl18, Klhl2, Klhl20, Klhl23, Klhl28, Klhl42, Kmt2a, Kmt2b, Kmt2c, Kmt5b, Kndc1, Kpna2, Kpna3, Lama3, Lamc1, Lamp2, Lancl3,
Laptm4a, Lbp, Ldlrap1, Lhx6, Lhx8, Lhx9, Lif, Lima1, Limk1, Lin52, Liph, Lmo3, Lmo4, Lpgat1, Lrch1, Lrig1, Lrp8, Lrrc4b, Lrrk1, Luzp1, Lypd6, M6pr, Magee1, Magi3, Maml1,
Map2, Map3k1, Map3k11, Map3k12, Map3k13, Map3k14, Map3k2, Map3k5, Map3k8, Map3k9, Map7, Map7d2, Mapk14, Mapk4, Mapk9, Mapre1, Mapre3, Marchf4, Marchf6, Marchf8, Mastl, Mat2b, Mbtps1, Mcfd2, Mcl1,
Mecp2, Med12l, Med13, Mef2c, Metap1, Mex3d, Mfap3l, Mfn2, Mgll, Micu1, Midn, Mier1, Mier2, Mink1, Miso1, Mknk2, Mkrn1, Mllt6, Mmp23, Mmp24, Mon2, Morf4l1, Msl1, Mterf4, Mtf1,
Mtmr3, Mycl, Mycn, Myf5, Mylip, Mynn, Myo1d, Mysm1, Myt1l, Naa30, Nabp1, Nacc2, Nagk, Nanos1, Napepld, Nbea, Nbl1, Nckap5, Ncoa3, Ncr1, Ndel1, Ndn, Nedd4l, Nek9, Neto2,
Neurod2, Neurog1, Neurog2, Neurog3, Nfat5, Nfib, Nfic, Ngrn, Nhlh1, Nhsl1, Nhsl3, Nol4, Nos2, Npas2, Npas3, Npat, Nploc4, Nr1h4, Nr2c1, Nr2c2, Nrbp1, Nrip3, Nrn1l, Nrp2, Ntn1,
Nufip2, Nup35, Nxph2, Ocln, Ocrl, Oga, Olfm1, Olfm3, Ormdl3, Osbpl5, Osm, Ostm1, Otud4, Oxr1, P2rx4, Paf1, Pafah1b1, Pafah1b2, Pak3, Pak5, Pank3, Panx2, Papola, Parp6, Pbx3,
Pcbp2, Pcdha1, Pcdha10, Pcdha11, Pcdha12, Pcdha2, Pcdha3, Pcdha4, Pcdha5, Pcdha6, Pcdha7, Pcdha8, Pcdha9, Pcdhac1, Pcdhac2, Pcnx2, Pcsk6, Pcyt1b, Pdcd1lg2, Pde3b, Pdgfra, Pfkp, Pfn2, Pgbd5, Phaf1,
Phf1, Phf6, Phf7, Phip, Phlpp2, Phtf1, Phtf2, Phyhip, Pik3r1, Pip4k2a, Pip4k2c, Pitpna, Pkd1, Pkd2, Pkd2l2, Pkia, Pkn2, Pknox1, Plac1, Plagl2, Plekha3, Plekha7, Plekhm1, Plekhm3, Plekho2,
Plppr1, Pls1, Polq, Polr3g, Pou6f1, Ppara, Ppp1r21, Ppp1r3b, Ppp1r3e, Ppp2r1b, Ppp2r2a, Ppp3r1, Ppp6c, Ppp6r3, Prdm12, Prex1, Prr14l, Prr15, Prr16, Prrg1, Prrx1, Prune1, Psd, Psmc6, Ptbp1,
Ptchd1, Pten, Pter, Ptgfrn, Pthlh, Ptp4a2, Ptpn21, Ptpn3, Ptpn4, Ptprd, Ptprj, Ptprk, Ptpro, Pxk, Pxylp1, Qdpr, Qki, Qtman, Rab11fip1, Rab11fip4, Rab11fip5, Rab12, Rab22a, Rab30, Rab5b,
Rab8b, Rabep1, Rad21, Rap2c, Rapgef2, Rapgefl1, Rarb, Rasa2, Rasd1, Rasgef1a, Rasip1, Rasl11b, Rassf2, Rassf8, Rb1, Rb1cc1, Rbbp7, Rbfox1, Rbl1, Rbl2, Rbm15, Rc3h2, Rcan3, Reep3, Relch,
Rell1, Reps2, Retreg2, Retreg3, Rfx4, Rgl1, Rgma, Rgmb, Rgs17, Rgs7bp, Rgs8, Rhoc, Rhov, Rlim, Rnase2a, Rnf128, Rnf13, Rnf150, Rnf2, Rnf38, Rnf4, Rnf6, Rnh1, Rock2, Rora,
Rpa2, Rpia, Rps6ka1, Rps6ka4, Rps6ka5, Rragd, Rrm2, Rsbn1, Rsf1, Rsrc2, Rsrp1, Rubcn, Rufy2, Runx1, Rybp, Ryk, S1pr1, Sack1h, Sall1, Sall3, Samtor, Sar1a, Sar1b, Sash1, Scamp2,
Scamp5, Sclt1, Scml2, Scn1a, Scn2a, Scn8a, Scrib, Scrt2, Sema3c, Sema4b, Sema4g, Sema7a, Serp1, Sertad2, Sf3b1, Sfmbt1, Sfpq, Sgms1, Sh3bp5, Sh3pxd2a, Shc4, Shoc2, Sik1, Sike1, Sinhcaf,
Sipa1l3, Sirt7, Ski, Skida1, Skil, Skor1, Slain2, Slc12a7, Slc16a12, Slc16a6, Slc16a9, Slc17a7, Slc19a2, Slc1a2, Slc22a15, Slc22a23, Slc24a2, Slc25a27, Slc25a36, Slc29a2, Slc2a4, Slc30a1, Slc30a3, Slc35b4, Slc35f3,
Slc36a1, Slc40a1, Slc41a1, Slc49a4, Slc4a4, Slc4a7, Slc67a2, Slc6a14, Slc6a5, Slc6a9, Slc7a11, Smad5, Smad6, Smad7, Smoc1, Smoc2, Sntb2, Snx12, Snx16, Snx8, Socs6, Socs7, Sorbs2, Sorl1, Sos1,
Sp1, Sp100, Sp8, Spopl, Spry4, Spty2d1, Sqstm1, Srbd1, Srcin1, Srgap3, Srpk2, Srsf11, Srsf12, Ss18l1, Ssr2, Ssx2ip, St3gal1, St6galnac3, St6galnac6, St8sia2, St8sia3, St8sia4, Stat3, Stc1, Steep1,
Stk38, Strip2, Stx6, Stxbp5, Styx, Suco, Sumf1, Susd6, Syap1, Sybu, Syncrip, Taf12, Tafa1, Tal1, Tanc1, Tanc2, Taok1, Taok2, Tardbp, Tbc1d12, Tbc1d8b, Tbc1d9, Tbcel, Tbx3, Tcf4,
Tead3, Tet2, Tet3, Tgfbr2, Tgfbrap1, Tgoln1, Tgoln2, Tiam1, Tiam2, Timp2, Tle4, Tm4sf20, Tmcc1, Tmcc3, Tmed8, Tmem100, Tmem123, Tmem127, Tmem168, Tmem50b, Tmem64, Tmem65, Tmod2, Tmub2, Tnfaip1,
Tnfrsf21, Tnfsf11, Tnks2, Tnrc6a, Tnrc6b, Tnrc6c, Tob2, Topors, Tor1b, Tppp, Trim3, Trim37, Trim7, Trip10, Trir, Trp53inp1, Trp53inp2, Trpv6, Tsc22d2, Tsg101, Tshz3, Tsks, Tslp, Tspan9, Ttc24,
Ttc9, Ttf2, Ttl, Ttn, Tubal3, Tusc2, Twf1, Txnip, U2surp, Ubc, Ube2e3, Ube2j1, Ube2q2, Ube2w, Ube3c, Ubfd1, Ubl7, Ubr5, Ubxn2b, Uchl1, Uck2, Uevld, Ufc1, Ugdh, Ugp2,
Ulk1, Unk, Unkl, Usp24, Usp3, Usp32, Usp46, Vangl1, Vash2, Vasp, Vegfa, Vezf1, Vldlr, Vma21, Vps26a, Vsx1, Wac, Wasf1, Wdr37, Wdr45, Wee1, Wfs1, Wls, Wnk1, Wnt9b,
Wwtr1, Xiap, Xrcc4, Xrn1, Yes1, Ypel2, Ythdf3, Zbtb18, Zbtb34, Zbtb4, Zbtb41, Zbtb43, Zbtb44, Zbtb47, Zbtb6, Zbtb7a, Zbtb9, Zdhhc1, Zdhhc8, Zdhhc9, Zfhx4, Zfp148, Zfp236, Zfp362, Zfp365,
Zfp367, Zfp385a, Zfp512b, Zfp553, Zfp652, Zfp661, Zfp697, Zfp704, Zfp711, Zfp800, Zfp827, Zfp9, Zfp91, Zfpm2, Zfta, Zfx, Zfyve26, Zfyve9, Zhx2, Zic1, Zic4, Znfx1, Znrf1

Regulator: mmu-miR-20a-5p
